Organism: Homo sapiens
Source: TFLink, small- and large-scale evidence (part 3 of 5)

Targets, continued:
IQGAP2, IQGAP3, IQSEC1, IQSEC2, IQSEC3, IQUB, IRAG1, IRAG2, IRAK1BP1, IRAK2, IRAK3, IRAK4, IREB2, IRF1, IRF2, IRF2BP1, IRF2BP2, IRF2BPL, IRF3, IRF4, IRF5, IRF6, IRF7, IRF8, IRF9,
IRGC, IRGM, IRGQ, IRS1, IRS2, IRX1, IRX2, IRX2-DT, IRX3, IRX4, IRX5, IRX6, ISCA1, ISCA2, ISCU, ISG15, ISG20, ISG20L2, ISL1, ISL2, ISLR, ISLR2, ISOC1, ISOC2, IST1,
ISY1, ISYNA1, ITCH, ITFG1, ITFG2, ITGA1, ITGA10, ITGA11, ITGA2, ITGA2B, ITGA3, ITGA4, ITGA5, ITGA6, ITGA7, ITGA8, ITGA9, ITGAD, ITGAE, ITGAL, ITGAM, ITGAV, ITGAX, ITGB1, ITGB1BP1,
ITGB2, ITGB3, ITGB3BP, ITGB4, ITGB5, ITGB6, ITGB7, ITGB8, ITGBL1, ITIH1, ITIH2, ITIH3, ITIH4, ITIH5, ITIH6, ITK, ITLN1, ITLN2, ITM2A, ITM2B, ITM2C, ITPA, ITPK1, ITPKA, ITPKB,
ITPKC, ITPR1, ITPR2, ITPR3, ITPRID1, ITPRID2, ITPRIP, ITPRIPL1, ITPRIPL2, ITSN1, ITSN2, IVD, IVL, IVNS1ABP, IWS1, IYD, IZUMO1, IZUMO1R, IZUMO2, IZUMO4, JADE1, JADE2, JADE3, JAG1, JAG2,
JAGN1, JAK1, JAK2, JAK3, JAKMIP1, JAKMIP2, JAM2, JAM3, JAML, JARID2, JAZF1, JCAD, JDP2, JHY, JKAMP, JMJD1C, JMJD4, JMJD6, JMJD7, JMJD8, JMY, JOSD1, JOSD2, JPH1, JPH2,
JPH3, JPH4, JPT1, JPT2, JRK, JRKL, JSRP1, JTB, JUN, JUNB, JUND, JUP, KALRN, KANK1, KANK2, KANK3, KANK4, KANSL1, KANSL1L, KANSL2, KANSL3, KANTR, KARS1, KASH5, KAT14,
KAT2A, KAT2B, KAT5, KAT6A, KAT6B, KAT7, KAT8, KATNA1, KATNAL1, KATNAL2, KATNB1, KATNBL1, KATNIP, KAZALD1, KAZN, KBTBD11, KBTBD12, KBTBD13, KBTBD2, KBTBD3, KBTBD4, KBTBD6, KBTBD7, KBTBD8, KCMF1,
KCNA2, KCNA3, KCNA4, KCNA6, KCNAB1, KCNAB2, KCNAB3, KCNB1, KCNB2, KCNC1, KCNC2, KCNC3, KCNC4, KCND1, KCND2, KCND3, KCNE1, KCNE2, KCNE3, KCNE4, KCNE5, KCNF1, KCNG1, KCNG2, KCNG3,
KCNG4, KCNH1, KCNH2, KCNH3, KCNH4, KCNH5, KCNH6, KCNH7, KCNH8, KCNIP1, KCNIP2, KCNIP3, KCNIP4, KCNJ1, KCNJ10, KCNJ11, KCNJ12, KCNJ13, KCNJ15, KCNJ2, KCNJ3, KCNJ4, KCNJ5, KCNJ5-AS1, KCNJ6,
KCNJ8, KCNJ9, KCNK1, KCNK10, KCNK12, KCNK13, KCNK15, KCNK16, KCNK2, KCNK3, KCNK4, KCNK5, KCNK6, KCNK7, KCNK9, KCNMA1, KCNMB2, KCNMB3, KCNMB4, KCNN1, KCNN2, KCNN3, KCNN4, KCNQ1, KCNQ2,
KCNQ3, KCNQ4, KCNS1, KCNS2, KCNS3, KCNT1, KCNT2, KCNV1, KCP, KCTD1, KCTD10, KCTD11, KCTD13, KCTD14, KCTD15, KCTD16, KCTD17, KCTD18, KCTD19, KCTD2, KCTD20, KCTD21, KCTD3, KCTD5, KCTD6,
KCTD7, KCTD8, KCTD9, KDELR1, KDELR2, KDELR3, KDF1, KDM1A, KDM1B, KDM2A, KDM2B, KDM3A, KDM3B, KDM4A, KDM4B, KDM4C, KDM4D, KDM5A, KDM5B, KDM5C, KDM6A, KDM6B, KDM7A, KDM8, KDR,
KDSR, KEAP1, KEL, KGD4, KHDC1, KHDC4, KHDRBS1, KHDRBS2, KHDRBS3, KHK, KHNYN, KHSRP, KIAA0040, KIAA0232, KIAA0319, KIAA0319L, KIAA0408, KIAA0513, KIAA0586, KIAA0753, KIAA0825, KIAA0930, KIAA1143, KIAA1191, KIAA1210,
KIAA1217, KIAA1328, KIAA1549, KIAA1586, KIAA1614, KIAA1671, KIAA1755, KIAA1958, KIAA2012, KIAA2013, KICS2, KIDINS220, KIF11, KIF12, KIF13A, KIF13B, KIF14, KIF15, KIF16B, KIF17, KIF18A, KIF18B, KIF19, KIF1A, KIF1B,
KIF1C, KIF20A, KIF20B, KIF21A, KIF21B, KIF22, KIF23, KIF25, KIF26A, KIF26B, KIF27, KIF2A, KIF2B, KIF2C, KIF3A, KIF3B, KIF3C, KIF4A, KIF4B, KIF5A, KIF5B, KIF5C, KIF6, KIF7, KIF9,
KIFAP3, KIFBP, KIFC1, KIFC2, KIFC3, KIN, KIR3DL1, KIR3DL3, KIRREL3, KISS1R, KIT, KITLG, KIZ, KL, KLB, KLC1, KLC2, KLC3, KLC4, KLF10, KLF11, KLF13, KLF14, KLF15, KLF16,
KLF17, KLF2, KLF3, KLF4, KLF5, KLF6, KLF7, KLF8, KLHDC1, KLHDC10, KLHDC2, KLHDC3, KLHDC4, KLHDC7A, KLHDC8A, KLHDC8B, KLHDC9, KLHL10, KLHL11, KLHL12, KLHL13, KLHL15, KLHL17, KLHL18, KLHL2,
KLHL20, KLHL21, KLHL22, KLHL23, KLHL24, KLHL25, KLHL26, KLHL27, KLHL28, KLHL29, KLHL3, KLHL31, KLHL32, KLHL33, KLHL34, KLHL35, KLHL36, KLHL38, KLHL4, KLHL40, KLHL42, KLHL5, KLHL6, KLHL7, KLHL8,
KLHL9, KLK1, KLK10, KLK11, KLK2, KLK3, KLK4, KLK5, KLK6, KLK7, KLK8, KLKB1, KLLN, KLRC1, KLRG1, KLRG2, KLRK1, KMO, KMT2A, KMT2B, KMT2C, KMT2D, KMT2E, KMT5A, KMT5B,
KMT5C, KNDC1, KNG1, KNL1, KNOP1, KNSTRN, KNTC1, KPNA1, KPNA2, KPNA3, KPNA4, KPNA5, KPNA6, KPNA7, KPNB1, KPRP, KPTN, KRABD1, KRABD2, KRABD3, KRABD4, KRABD5, KRAS, KRCC1, KREMEN1,
KREMEN2, KRI1, KRIT1, KRR1, KRT10, KRT10-AS1, KRT13, KRT14, KRT15, KRT16, KRT17, KRT18, KRT19, KRT2, KRT20, KRT23, KRT26, KRT27, KRT3, KRT32, KRT33B, KRT36, KRT37, KRT39, KRT4,
KRT40, KRT5, KRT6A, KRT6C, KRT7, KRT71, KRT74, KRT76, KRT78, KRT79, KRT8, KRT80, KRT81, KRT82, KRT83, KRT84, KRT85, KRT86, KRTAP1-4, KRTAP1-5, KRTAP10-1, KRTAP10-10, KRTAP10-12, KRTAP10-2, KRTAP10-4,
KRTAP10-6, KRTAP10-7, KRTAP10-9, KRTAP12-1, KRTAP12-2, KRTAP12-3, KRTAP12-4, KRTAP17-1, KRTAP19-1, KRTAP19-2, KRTAP19-3, KRTAP19-4, KRTAP19-5, KRTAP2-1, KRTAP20-2, KRTAP21-2, KRTAP27-1, KRTAP3-1, KRTAP3-3, KRTAP4-3, KRTAP4-5, KRTAP4-6, KRTAP4-7, KRTAP4-8, KRTAP5-10,
KRTAP5-11, KRTAP5-5, KRTAP5-6, KRTAP5-7, KRTAP5-8, KRTAP5-9, KRTAP6-1, KRTAP7-1, KRTAP8-1, KRTAP9-1, KRTAP9-3, KRTAP9-6, KRTAP9-8, KRTAP9-9, KRTCAP2, KRTCAP3, KRTDAP, KSR1, KSR2, KTN1, KXD1, KY, KYAT1, KYAT3, KYNU,
L1CAM, L2HGDH, L3HYPDH, L3MBTL1, L3MBTL2, L3MBTL3, LACC1, LACRT, LACTB, LACTB2, LAD1, LAG3, LAIR1, LAIR2, LALBA, LAMA1, LAMA2, LAMA3, LAMA5, LAMB1, LAMB2, LAMB3, LAMB4, LAMC1, LAMC2,
LAMC3, LAMP1, LAMP3, LAMTOR1, LAMTOR2, LAMTOR3, LAMTOR4, LAMTOR5, LANCL1, LANCL2, LAP3, LAPTM4A, LAPTM4B, LAPTM5, LARGE1, LARGE2, LARP1, LARP1B, LARP4, LARP4B, LARP6, LARP7, LARS1, LARS2, LAS1L,
LASP1, LAT, LAT2, LATS1, LATS2, LAYN, LBH, LBHD1, LBHD2, LBR, LBX1, LBX2, LCA5, LCA5L, LCAT, LCE1B, LCE1C, LCE1E, LCE2C, LCE3A, LCE3D, LCE6A, LCK, LCLAT1, LCMT1,
LCMT2, LCN1, LCN10, LCN12, LCN15, LCN2, LCN6, LCN8, LCN9, LCNL1, LCOR, LCORL, LCP1, LCP2, LCTL, LDAF1, LDAH, LDB1, LDB2, LDB3, LDHA, LDHAL6A, LDHAL6B, LDHB, LDHC,
LDHD, LDLR, LDLRAD1, LDLRAD2, LDLRAD3, LDLRAD4, LDLRAP1, LDOC1, LECT2, LEF1, LEFTY1, LEKR1, LEMD1, LEMD2, LEMD3, LENEP, LENG1, LENG8, LEO1, LEP, LEPR, LEPROT, LEPROTL1, LETM1, LETM2,
LETMD1, LFNG, LGALS1, LGALS12, LGALS2, LGALS3, LGALS3BP, LGALS4, LGALS7, LGALS8, LGALS9, LGALS9C, LGALSL, LGI1, LGI2, LGI3, LGI4, LGMN, LGR4, LGR5, LGR6, LHB, LHCGR, LHFPL1, LHFPL2,
LHFPL3, LHFPL4, LHFPL5, LHFPL6, LHPP, LHX1, LHX2, LHX4, LHX5, LHX6, LHX8, LHX9, LIAS, LIAT1, LIF, LIFR, LIG1, LIG3, LIG4, LILRA2, LILRB1, LILRB3, LILRB4, LILRB5, LIMA1,
LIMCH1, LIMD1, LIMD2, LIMK1, LIMK2, LIMS1, LIMS2, LIN28A, LIN28B, LIN37, LIN52, LIN54, LIN7A, LIN7B, LIN7C, LIN9, LINC02693, LINC02694, LINC02881, LINC02898, LINC02914, LINC02961, LINC03040, LINC03041, LINC03042,
LINC03043, LINGO1, LINGO4, LINS1, LIPA, LIPC, LIPE, LIPG, LIPH, LIPM, LIPT1, LIPT2, LITAF, LIX1, LIX1L, LKAAEAR1, LLGL1, LLGL2, LLPH, LMAN1, LMAN1L, LMAN2, LMAN2L, LMBR1, LMBR1L,
LMBRD1, LMBRD2, LMCD1, LMF1, LMF2, LMLN, LMNA, LMNB1, LMNB2, LMNTD1, LMNTD2, LMO1, LMO2, LMO3, LMO4, LMO7, LMOD1, LMOD2, LMTK1, LMTK2, LMTK3, LMX1A, LMX1B, LNP1, LNPEP,
LNPK, LNX1, LNX2, LOC100505841, LOC102723971, LOC114841037, LOC400499, LOC440313, LOC441493, LOC645967, LOC730098, LONP1, LONP2, LONRF1, LONRF3, LORICRIN, LOX, LOXHD1, LOXL1, LOXL2, LOXL3, LOXL4, LPAR1, LPAR2, LPAR3,
LPAR6, LPCAT1, LPCAT2, LPCAT3, LPCAT4, LPGAT1, LPIN1, LPIN2, LPIN3, LPL, LPO, LPP, LPXN, LRAT, LRATD1, LRATD2, LRBA, LRCH1, LRCH3, LRCH4, LRCOL1, LRFN2, LRFN3, LRFN4, LRFN5,
LRG1, LRGUK, LRIF1, LRIG1, LRIG2, LRIG3, LRIT1, LRMDA, LRP1, LRP10, LRP11, LRP12, LRP1B, LRP2, LRP2BP, LRP3, LRP4, LRP5, LRP5L, LRP6, LRP8, LRPAP1, LRPPRC, LRR1, LRRC1,
LRRC10B, LRRC14, LRRC14B, LRRC15, LRRC18, LRRC2, LRRC20, LRRC23, LRRC24, LRRC26, LRRC27, LRRC28, LRRC31, LRRC32, LRRC34, LRRC36, LRRC37A3, LRRC37B, LRRC38, LRRC3B, LRRC4, LRRC40, LRRC41, LRRC42, LRRC43,
LRRC45, LRRC46, LRRC47, LRRC49, LRRC4B, LRRC4C, LRRC52, LRRC53, LRRC55, LRRC56, LRRC57, LRRC58, LRRC59, LRRC61, LRRC63, LRRC69, LRRC7, LRRC71, LRRC72, LRRC73, LRRC74B, LRRC75A, LRRC75B, LRRC8A, LRRC8B,
LRRC8C, LRRC8D, LRRC8E, LRRC9, LRRCC1, LRRD1, LRRFIP1, LRRFIP2, LRRIQ1, LRRIQ3, LRRIQ4, LRRK1, LRRK2, LRRN1, LRRN2, LRRN3, LRRN4, LRRN4CL, LRRTM1, LRRTM3, LRRTM4, LRSAM1, LRTM1, LRTM2, LRTOMT,
LRWD1, LSAMP, LSG1, LSM1, LSM10, LSM11, LSM12, LSM14A, LSM14B, LSM2, LSM3, LSM4, LSM5, LSM6, LSM7, LSM8, LSMEM1, LSP1, LSR, LSS, LST1, LTA, LTA4H, LTAP1, LTB,
LTB4R, LTB4R2, LTBP1, LTBP2, LTBP3, LTBP4, LTBR, LTC4S, LTF, LTK, LTN1, LTO1, LTV1, LUC7L, LUC7L2, LUC7L3, LURAP1, LURAP1L, LUZP1, LUZP2, LVRN, LXN, LY6D, LY6E, LY6G5B,
LY6G5C, LY6G6D, LY6H, LY6K, LY6L, LY75, LY86, LY9, LY96, LYAR, LYL1, LYLDT1, LYN, LYNX1, LYPD1, LYPD2, LYPD3, LYPD4, LYPD5, LYPD6, LYPD6B, LYPD8, LYPLA1, LYPLA2, LYPLAL1,
LYRM1, LYRM2, LYRM4, LYRM7, LYRM9, LYSET, LYSMD1, LYSMD2, LYSMD3, LYSMD4, LYST, LYZL1, LYZL6, LZIC, LZTFL1, LZTR1, LZTS1, LZTS2, LZTS3, M1AP, M6PR, MAB21L3, MAB21L4, MACC1, MACF1,
MACIR, MACO1, MACROD1, MACROD2, MACROH2A1, MACROH2A2, MAD1L1, MAD2L1, MAD2L1BP, MADCAM1, MADD, MAEA, MAEL, MAF, MAF1, MAFA, MAFB, MAFF, MAFG, MAFK, MAG, MAGEA11, MAGEA12, MAGEB1, MAGEB10,
MAGEB16, MAGED1, MAGED2, MAGEF1, MAGI1, MAGI2, MAGI3, MAGIX, MAGOH, MAGOHB, MAGT1, MAIP1, MAJIN, MAK, MAK16, MAL2, MALL, MALRD1, MALSU1, MALT1, MAMDC4, MAML1, MAML2, MAML3, MAMLD1,
MAMSTR, MAN1A1, MAN1A2, MAN1B1, MAN1C1, MAN2A1, MAN2A2, MAN2B1, MAN2B2, MAN2C1, MANBA, MANBAL, MANEA, MANEAL, MANSC1, MAOA, MAOB, MAP1A, MAP1B, MAP1LC3A, MAP1LC3B, MAP1LC3B2, MAP1S, MAP2, MAP2K1,
MAP2K2, MAP2K3, MAP2K4, MAP2K5, MAP2K6, MAP2K7, MAP3K1, MAP3K10, MAP3K11, MAP3K12, MAP3K13, MAP3K14, MAP3K15, MAP3K19, MAP3K2, MAP3K20, MAP3K21, MAP3K3, MAP3K4, MAP3K5, MAP3K6, MAP3K7, MAP3K7CL, MAP3K8, MAP3K9,
MAP4, MAP4K1, MAP4K2, MAP4K3, MAP4K4, MAP4K5, MAP6D1, MAP7, MAP7D1, MAP7D2, MAP9, MAPDA, MAPK1, MAPK10, MAPK11, MAPK12, MAPK13, MAPK14, MAPK15, MAPK1IP1L, MAPK3, MAPK4, MAPK6, MAPK7, MAPK8,
MAPK8IP1, MAPK8IP2, MAPK8IP3, MAPK9, MAPKAP1, MAPKAPK2, MAPKAPK3, MAPKAPK5, MAPKBP1, MAPRE1, MAPRE2, MAPRE3, MAPT, MARCHF1, MARCHF10, MARCHF11, MARCHF2, MARCHF3, MARCHF4, MARCHF5, MARCHF6, MARCHF7, MARCHF8, MARCHF9, MARCKS,
MARCKSL1, MARCO, MARCOL, MARF1, MARK1, MARK2, MARK3, MARK4, MARS1, MARS2, MARVELD1, MARVELD2, MARVELD3, MASP1, MASP2, MAST1, MAST2, MAST3, MAST4, MASTL, MAT1A, MAT2A, MAT2B, MATCAP1, MATCAP2,
MATK, MATN1, MATN2, MATN3, MATN4, MATR3, MAU2, MAVS, MAX, MAZ, MB, MB21D2, MBD1, MBD2, MBD3, MBD3L1, MBD4, MBD5, MBD6, MBIP, MBL2, MBLAC1, MBLAC2, MBNL1, MBNL2,
MBNL3, MBOAT1, MBOAT2, MBOAT7, MBP, MBTD1, MBTPS1, MBTPS2, MC1R, MC2R, MC3R, MC5R, MCAM, MCAT, MCC, MCCC1, MCCC2, MCEE, MCF2, MCF2L, MCF2L2, MCFD2, MCIDAS, MCL1, MCM10,
MCM2, MCM3, MCM3AP, MCM4, MCM5, MCM6, MCM7, MCM8, MCM9, MCMBP, MCMDC2, MCOLN1, MCOLN2, MCOLN3, MCPH1, MCRIP1, MCRIP2, MCRS1, MCTP1, MCTP2, MCU, MCUB, MCUR1, MDC1, MDFI,
MDFIC, MDGA1, MDGA2, MDH1, MDH1B, MDH2, MDK, MDM2, MDM4, MDN1, MDP1, MDS2, ME1, ME2, ME3, MEA1, MEAF6, MEAK7, MECOM, MECP2, MECR, MED1, MED10, MED11, MED12,
MED12L, MED13, MED13L, MED14, MED15, MED16, MED17, MED18, MED19, MED20, MED21, MED22, MED23, MED24, MED25, MED26, MED27, MED28, MED29, MED30, MED31, MED4, MED6, MED7, MED8,
MED9, MEDAG, MEF2A, MEF2B, MEF2C, MEF2D, MEFV, MEGF10, MEGF11, MEGF6, MEGF8, MEGF9, MEI1, MEIG1, MEIKIN, MEIOB, MEIOC, MEIS1, MEIS2, MEIS3, MELK, MELTF, MEMO1, MEN1, MEOX1,
MEOX2, MEPCE, MERTK, MESD, MESP1, MESP2, MEST, MET, METAP1, METAP1D, METAP2, METRN, METRNL, METTL1, METTL13, METTL14, METTL15, METTL16, METTL17, METTL18, METTL21A, METTL21C, METTL22, METTL23, METTL24,
METTL25, METTL25B, METTL26, METTL27, METTL2A, METTL2B, METTL3, METTL4, METTL5, METTL6, METTL8, METTL9, MEX3A, MEX3B, MEX3C, MEX3D, MFAP1, MFAP2, MFAP3, MFAP3L, MFAP4, MFF, MFGE8, MFN1, MFN2,
MFNG, MFRP, MFSD1, MFSD11, MFSD12, MFSD2A, MFSD2B, MFSD6, MFSD8, MGA, MGAM, MGAM2, MGAT1, MGAT2, MGAT3, MGAT4A, MGAT4B, MGAT4C, MGAT4D, MGAT5, MGAT5B, MGLL, MGME1, MGMT, MGP,
MGRN1, MGST1, MGST2, MGST3, MIA, MIA2, MIA3, MIB1, MIB2, MICAL1, MICAL2, MICAL3, MICALL1, MICALL2, MICB, MICOS10, MICOS10-NBL1, MICOS13, MICU1, MICU2, MICU3, MID1, MID1IP1, MID2, MIDEAS,
MIDN, MIEF1, MIEF2, MIEN1, MIER1, MIER2, MIER3, MIF, MIF4GD, MIGA1, MIGA2, MIIP, MILR1, MIMS1, MIMS2, MINAR1, MINDY1, MINDY2, MINDY3, MINDY4, MINDY4B, MINK1, MINPP1, MIOS, MIOX,
MIP, MIPEP, MIPOL1, MIR1915HG, MIR9-1HG, MIS12, MIS18A, MIS18BP1, MISFA, MISO1, MISP, MISP3, MITD1, MITF, MIX23, MIXL1, MKI67, MKKS, MKLN1, MKNK1, MKNK2, MKRN1, MKRN2, MKRN2OS, MKRN3,
MKS1, MKX, MLEC, MLF1, MLF2, MLH1, MLH3, MLIP, MLKL, MLLT1, MLLT10, MLLT11, MLLT3, MLLT6, MLN, MLNR, MLPH, MLST8, MLX, MLXIP, MLXIPL, MLYCD, MMAB, MMACHC, MMADHC,
MMD, MMD2, MME, MMEL1, MMP10, MMP11, MMP14, MMP15, MMP16, MMP17, MMP19, MMP2, MMP20, MMP21, MMP23B, MMP24, MMP24OS, MMP25, MMP7, MMP9, MMRN2, MMS19, MMS22L, MMUT, MN1,
MNAT1, MND1, MNMIP1, MNS1, MNT, MNX1, MOAP1, MOB1A, MOB1B, MOB2, MOB3A, MOB3B, MOB3C, MOB4, MOBP, MOCOS, MOCS1, MOCS2, MOCS3, MOG, MOGAT1, MOGAT2, MOGAT3, MOGS, MOK,
MON1A, MON1B, MON2, MORC1, MORC2, MORC3, MORC4, MORF4L1, MORF4L2, MORN1, MORN2, MORN3, MORN4, MORN5, MOSMO, MOSPD1, MOSPD2, MOSPD3, MOV10, MOV10L1, MOXD1, MPC1, MPC1L, MPC2, MPDU1,
MPDZ, MPG, MPHOSPH10, MPHOSPH6, MPHOSPH8, MPHOSPH9, MPI, MPIG6B, MPL, MPLKIP, MPND, MPO, MPP1, MPP2, MPP3, MPP7, MPPE1, MPPED2, MPRIP, MPST, MPV17, MPV17L, MPV17L2, MPZ, MPZL1,
MPZL2, MPZL3, MR1, MRAP, MRAP2, MRAS, MRC1, MRC2, MRE11, MREG, MRFAP1, MRFAP1L1, MRGBP, MRGPRE, MRGPRF, MRGPRG, MRLN, MRM1, MRM2, MRM3, MRNIP, MRO, MROH1, MROH2A, MROH2B,
MROH5, MROH6, MROH7, MROH8, MRPL1, MRPL10, MRPL11, MRPL12, MRPL13, MRPL15, MRPL16, MRPL17, MRPL18, MRPL19, MRPL2, MRPL20, MRPL21, MRPL22, MRPL24, MRPL27, MRPL28, MRPL3, MRPL30, MRPL32, MRPL33,
MRPL34, MRPL35, MRPL36, MRPL37, MRPL38, MRPL39, MRPL4, MRPL40, MRPL41, MRPL42, MRPL43, MRPL44, MRPL45, MRPL46, MRPL47, MRPL48, MRPL49, MRPL50, MRPL51, MRPL52, MRPL53, MRPL54, MRPL55, MRPL57, MRPL58,
MRPL9, MRPS10, MRPS11, MRPS12, MRPS14, MRPS15, MRPS16, MRPS17, MRPS18A, MRPS18B, MRPS18C, MRPS2, MRPS21, MRPS22, MRPS23, MRPS24, MRPS25, MRPS26, MRPS27, MRPS28, MRPS30, MRPS31, MRPS33, MRPS34, MRPS35,
MRPS5, MRPS6, MRPS7, MRPS9, MRRF, MRS2, MRTFA, MRTFB, MRTO4, MS4A10, MS4A12, MS4A13, MS4A14, MS4A15, MS4A2, MS4A3, MS4A5, MS4A6A, MS4A6E, MS4A7, MS4A8, MSANTD1, MSANTD2, MSANTD3, MSANTD4,
MSH2, MSH3, MSH5, MSH6, MSI1, MSI2, MSL1, MSL2, MSL3, MSLN, MSLNL, MSMB, MSMO1, MSMP, MSN, MSRA, MSRB1, MSRB2, MSRB3, MST1, MST1R, MSTO1, MSX1, MSX2, MT-ATP6,
MT-ATP8, MT-CO1, MT-CO2, MT-CO3, MT-CYB, MT-ND1, MT-ND2, MT-ND3, MT-ND4, MT-ND4L, MT-ND5, MT-ND6, MT1A, MT1B, MT1E, MT1F, MT1G, MT1H, MT1M, MT1X, MT2A, MTA1, MTA2, MTA3, MTAP,
MTARC1, MTARC2, MTBP, MTCH1, MTCH2, MTCL1, MTCL2, MTCL3, MTCP1, MTDH, MTERF1, MTERF2, MTERF3, MTERF4, MTF1, MTF2, MTFMT, MTFR1, MTFR1L, MTFR2, MTG1, MTG2, MTHFD1, MTHFD1L, MTHFD2,
MTHFD2L, MTHFR, MTHFS, MTHFSD, MTIF2, MTIF3, MTLN, MTM1, MTMR1, MTMR10, MTMR11, MTMR12, MTMR14, MTMR2, MTMR3, MTMR4, MTMR6, MTMR7, MTMR9, MTNAP1, MTNR1B, MTO1, MTOR, MTPAP, MTPN,
MTR, MTRES1, MTREX, MTRF1, MTRF1L, MTRFR, MTRNR2L4, MTRR, MTSS1, MTSS2, MTTP, MTURN, MTUS1, MTUS2, MTX1, MTX2, MTX3, MUC1, MUC12, MUC15, MUC16, MUC19, MUC2, MUC20, MUC22,
MUC3A, MUC4, MUC5AC, MUC5B, MUC6, MUCL1, MUCL3, MUL1, MUS81, MUTYH, MVB12A, MVB12B, MVD, MVK, MVP, MX1, MX2, MXD1, MXD3, MXD4, MXI1, MXRA5, MXRA7, MXRA8, MYADM,
MYB, MYBBP1A, MYBL1, MYBL2, MYBPC1, MYBPC2, MYBPH, MYBPHL, MYC, MYCBP, MYCBP2, MYCBPAP, MYCL, MYCN, MYD88, MYDGF, MYEF2, MYEOV, MYF5, MYG1, MYH1, MYH10, MYH11, MYH14, MYH3,
MYH7B, MYH9, MYL10, MYL11, MYL12A, MYL12B, MYL2, MYL3, MYL4, MYL5, MYL6, MYL6B, MYL7, MYL9, MYLIP, MYLK, MYLK2, MYLK3, MYMK, MYNN, MYO10, MYO15A, MYO15B, MYO16, MYO18A,
MYO18B, MYO19, MYO1A, MYO1B, MYO1C, MYO1D, MYO1E, MYO1F, MYO1G, MYO1H, MYO3A, MYO3B, MYO5A, MYO5B, MYO5C, MYO6, MYO7A, MYO7B, MYO9A, MYO9B, MYOC, MYOCD, MYOCOS, MYOD1, MYOF,
MYOG, MYOM2, MYOM3, MYORG, MYOT, MYOZ1, MYOZ3, MYPN, MYPOP, MYRF, MYRFL, MYRIP, MYSM1, MYT1, MYT1L, MYZAP, MZB1, MZF1, MZT1, MZT2A, MZT2B, N4BP1, N4BP2, N4BP2L1, N4BP2L2,
N4BP3, NAA10, NAA11, NAA15, NAA16, NAA20, NAA25, NAA30, NAA35, NAA38, NAA40, NAA50, NAA60, NAA80, NAAA, NAALAD2, NAALADL1, NAALADL2, NAB1, NAB2, NABP1, NABP2, NACA, NACA2, NACAD,
NACC1, NACC2, NADK, NADK2, NADSYN1, NAE1, NAF1, NAGA, NAGK, NAGLU, NAGPA, NAGS, NAIF1, NAIP, NALCN, NAMPT, NANOS1, NANOS3, NANP, NANS, NAP1L1, NAP1L4, NAPA, NAPB, NAPEPLD,
NAPG, NAPRT, NAPSA, NARF, NARS1, NARS2, NASP, NAT1, NAT10, NAT14, NAT16, NAT2, NAT9, NATD1, NAV1, NAV2, NAV3, NAXD, NAXE, NBAS, NBDY, NBEA, NBEAL1, NBEAL2, NBL1,
NBN, NBPF1, NBPF11, NBPF12, NBPF15, NBPF19, NBPF3, NBPF9, NBR1, NCALD, NCAM1, NCAM2, NCAN, NCAPD2, NCAPD3, NCAPG, NCAPG2, NCAPH, NCAPH2, NCBP1, NCBP2, NCBP2AS2, NCBP2L, NCBP3, NCDN,
NCEH1, NCF1, NCF2, NCF4, NCK1, NCK2, NCKAP1, NCKAP1L, NCKAP5, NCKAP5L, NCKIPSD, NCLN, NCMAP, NCOA1, NCOA2, NCOA3, NCOA4, NCOA5, NCOA6, NCOA7, NCOR1, NCOR2, NCR2, NCR3, NCR3LG1,
NCS1, NCSTN, NDC1, NDC80, NDE1, NDEL1, NDFIP1, NDFIP2, NDNF, NDOR1, NDP, NDRG1, NDRG2, NDRG3, NDRG4, NDST1, NDST2, NDST3, NDST4, NDUFA10, NDUFA11, NDUFA12, NDUFA13, NDUFA2, NDUFA3,
NDUFA5, NDUFA6, NDUFA7, NDUFA8, NDUFA9, NDUFAB1, NDUFAF1, NDUFAF2, NDUFAF3, NDUFAF4, NDUFAF5, NDUFAF6, NDUFAF7, NDUFAF8, NDUFB1, NDUFB10, NDUFB11, NDUFB2, NDUFB3, NDUFB4, NDUFB5, NDUFB6, NDUFB7, NDUFB8, NDUFB9,
NDUFC1, NDUFC2, NDUFC2-KCTD14, NDUFS1, NDUFS2, NDUFS3, NDUFS4, NDUFS5, NDUFS6, NDUFS7, NDUFS8, NDUFV1, NDUFV2, NDUFV3, NEB, NEBL, NECAB1, NECAB2, NECAB3, NECAP1, NECAP2, NECTIN1, NECTIN2, NECTIN3, NECTIN4,
NEDD1, NEDD4, NEDD4L, NEDD8, NEDD8-MDP1, NEDD9, NEFM, NEGR1, NEIL1, NEIL2, NEIL3, NEK1, NEK10, NEK11, NEK2, NEK3, NEK4, NEK5, NEK6, NEK7, NEK8, NEK9, NELFA, NELFB, NELFCD,
NELFE, NELL1, NELL2, NEMF, NEMP1, NEMP2, NENF, NEO1, NES, NET1, NETO1, NETO2, NEU1, NEU2, NEU3, NEU4, NEURL1, NEURL1B, NEURL2, NEURL3, NEURL4, NEUROD1, NEUROD2, NEUROD4, NEUROG1,
NEUROG3, NEXN, NF1, NF2, NFAM1, NFASC, NFAT5, NFATC1, NFATC2, NFATC2IP, NFATC3, NFATC4, NFE2, NFE2L1, NFE2L2, NFE2L3, NFIA, NFIB, NFIC, NFIL3, NFIX, NFKB1, NFKB2, NFKBIA, NFKBIB,
NFKBID, NFKBIE, NFKBIL1, NFKBIZ, NFRKB, NFS1, NFU1, NFX1, NFXL1, NFYA, NFYB, NFYC, NGDN, NGEF, NGF, NGFR, NGLY1, NGRN, NHEJ1, NHERF1, NHERF2, NHERF4, NHLRC1, NHLRC2, NHLRC3,
NHLRC4, NHP2, NHSL1, NHSL2, NHSL3, NIBAN1, NIBAN2, NIBAN3, NICN1, NICOL1, NID2, NIF3L1, NIFK, NIM1K, NIN, NINJ1, NINJ2, NINL, NIP7, NIPA1, NIPA2, NIPAL1, NIPAL2, NIPAL3, NIPAL4,
NIPBL, NIPSNAP1, NIPSNAP2, NIPSNAP3A, NIPSNAP3B, NISCH, NIT1, NIT2, NKAIN1, NKAIN2, NKAIN3, NKAIN4, NKAP, NKAPD1, NKAPL, NKD1, NKD2, NKIRAS1, NKIRAS2, NKPD1, NKRF, NKTR, NKX1-1, NKX1-2, NKX2-1,
NKX2-2, NKX2-3, NKX2-8, NKX3-1, NKX3-2, NKX6-1, NKX6-3, NLE1, NLGN1, NLGN2, NLGN4X, NLK, NLN, NLRC3, NLRC4, NLRC5, NLRP1, NLRP12, NLRP14, NLRP2, NLRP3, NLRP4, NLRP5, NLRP6, NLRP7,
NLRX1, NMBR, NMD3, NME1, NME2, NME3, NME4, NME5, NME6, NME7, NME8, NME9, NMI, NMNAT1, NMNAT2, NMNAT3, NMRAL1, NMRK1, NMRK2, NMT1, NMT2, NMU, NMUR2, NNAT, NNMT,
NNT, NOA1, NOAZFP, NOB1, NOBOX, NOC2L, NOC3L, NOC4L, NOCT, NOD1, NOD2, NODAL, NOG, NOL10, NOL11, NOL12, NOL3, NOL4, NOL4L, NOL6, NOL7, NOL8, NOL9, NOLC1, NOM1,
NOMO1, NOMO2, NOMO3, NONO, NOP10, NOP14, NOP16, NOP2, NOP53, NOP56, NOP58, NOP9, NOPCHAP1, NOS1, NOS1AP, NOS2, NOS3, NOSIP, NOSTRIN, NOTCH1, NOTCH2, NOTCH2NLA, NOTCH3, NOTCH4, NOTUM,
NOVA1, NOVA2, NOX4, NOX5, NOXA1, NOXO1, NOXRED1, NPAP1, NPAS1, NPAS2, NPAS3, NPAS4, NPAT, NPB, NPC1, NPC1L1, NPC2, NPDC1, NPEPL1, NPEPPS, NPFFR1, NPFFR2, NPHP1, NPHP3, NPHP4,
NPHS1, NPHS2, NPIPB11, NPIPB2, NPIPB8, NPL, NPLOC4, NPM1, NPM2, NPM3, NPNT, NPPA, NPPB, NPPC, NPR1, NPR3, NPRL2, NPRL3, NPSR1, NPTN, NPTX1, NPTX2, NPTXR, NPW, NPY,
NPY1R, NPY2R, NPY4R, NQO1, NQO2, NR0B1, NR0B2, NR1D1, NR1D2, NR1H2, NR1H3, NR1I2, NR1I3, NR2C1, NR2C2, NR2C2AP, NR2E1, NR2E3, NR2F2, NR2F6, NR3C1, NR3C2, NR4A1, NR4A2, NR4A3,
NR5A2, NR6A1, NRAP, NRARP, NRAS, NRBF2, NRBP1, NRBP2, NRCAM, NRDC, NRDE2, NREP, NRF1, NRG1, NRG2, NRG3, NRG4, NRGN, NRIP1, NRIP2, NRIP3, NRK, NRL, NRM, NRN1,
NRN1L, NRP1, NRP2, NRROS, NRSN1, NRSN2, NRTN, NRXN1, NRXN2, NRXN3, NSA2, NSD1, NSD2, NSD3, NSDHL, NSFL1C, NSG1, NSG2, NSL1, NSMAF, NSMCE1, NSMCE2, NSMCE3, NSMCE4A, NSMF,
NSRP1, NSUN2, NSUN3, NSUN4, NSUN5, NSUN6, NSUN7, NT5C, NT5C1A, NT5C1B, NT5C2, NT5C3A, NT5C3B, NT5DC1, NT5DC2, NT5DC3, NT5DC4, NT5E, NT5M, NTAN1, NTAQ1, NTF3, NTF4, NTHL1, NTM,
NTMT1, NTMT2, NTN1, NTN4, NTN5, NTNG1, NTNG2, NTPCR, NTRK1, NTRK2, NTRK3, NTSR1, NUAK1, NUAK2, NUB1, NUBP1, NUBP2, NUBPL, NUCB1, NUCB2, NUCKS1, NUCLEOLIN, NUDC, NUDCD1, NUDCD2,
NUDCD3, NUDT1, NUDT10, NUDT12, NUDT13, NUDT14, NUDT15, NUDT16, NUDT17, NUDT18, NUDT19, NUDT2, NUDT21, NUDT22, NUDT3, NUDT4, NUDT4B, NUDT5, NUDT6, NUDT7, NUDT8, NUDT9, NUF2, NUFIP1, NUFIP2,
NUMA1, NUMB, NUMBL, NUP107, NUP133, NUP153, NUP155, NUP160, NUP188, NUP205, NUP210, NUP214, NUP35, NUP37, NUP42, NUP43, NUP50, NUP54, NUP58, NUP62, NUP85, NUP88, NUP93, NUP98, NUPR1,
NUPR2, NUS1, NUSAP1, NUTF2, NUTM1, NVL, NWD1, NWD2, NXF1, NXN, NXNL1, NXNL2, NXPE1, NXPE2, NXPE3, NXPE4, NXPH1, NXPH2, NXPH3, NXPH4, NXT1, NXT2, NYAP1, NYAP2, NYX,
OAF, OARD1, OAS1, OAS2, OAS3, OASL, OAT, OAZ1, OAZ2, OAZ3, OBI1, OBP2A, OBP2B, OBSCN, OBSCN-AS1, OBSL1, OCA2, OCC1, OCEL1, OCIAD1, OCIAD2, OCLN, OCM, OCSTAMP, ODAD1,
ODAD2, ODAD3, ODAD4, ODAM, ODC1, ODF1, ODF2, ODF2L, ODR4, OFCC1, OFD1, OGA, OGDH, OGDHL, OGFOD1, OGFOD2, OGFOD3, OGFR, OGFRL1, OGG1, OGN, OGT, OIP5, OLA1, OLAH,
OLFM1, OLFM2, OLFM3, OLFML2A, OLFML2B, OLFML3, OLIG1, OLIG2, OLR1, OMA1, OMD, OMG, OMP, ONECUT1, ONECUT2, OOEP, OPA1, OPA3, OPALIN, OPCML, OPHN1, OPLAH, OPN3, OPRK1, OPRL1,
OPRM1, OPTN, OR10A3, OR10AD1, OR10D3, OR10G3, OR10G4, OR10G7, OR10G8, OR13A1, OR13C8, OR13G1, OR13J1, OR14A16, OR1J1, OR1J2, OR2B11, OR2F2, OR4D10, OR4D11, OR4D5, OR4S1, OR51D1, OR51E2, OR51S1,
OR52K1, OR56A3, OR5A1, OR5AP2, OR5M1, OR5M10, OR6B2, OR6B3, OR6C1, OR6C65, OR6J1, OR6N2, OR7A5, OR8B3, OR8B8, OR8S1, OR8U1, OR9Q1, ORAI1, ORAI2, ORAI3, ORC1, ORC2, ORC3, ORC4,
ORC5, ORC6, ORM1, ORM2, ORMDL1, ORMDL2, ORMDL3, OS9, OSBP, OSBP2, OSBPL10, OSBPL11, OSBPL1A, OSBPL2, OSBPL3, OSBPL5, OSBPL6, OSBPL7, OSBPL8, OSBPL9, OSCAR, OSCP1, OSER1, OSGEP, OSGEPL1,
OSGIN1, OSGIN2, OSM, OSMR, OSR2, OST4, OSTC, OSTF1, OSTM1, OTOF, OTOG, OTOP1, OTOP2, OTOR, OTP, OTUB1, OTUB2, OTUD1, OTUD3, OTUD4, OTUD5, OTUD6B, OTUD7A, OTUD7B, OTULIN,
OTULINL, OTX1, OTX2, OVCA2, OVCH1, OVGP1, OVOL1, OVOL2, OVOL3, OXA1L, OXCT1, OXCT2, OXER1, OXGR1, OXLD1, OXNAD1, OXR1, OXSM, OXSR1, OXTR, P2RX1, P2RX2, P2RX4, P2RX5, P2RX6,
P2RX7, P2RY1, P2RY10, P2RY12, P2RY13, P2RY14, P2RY2, P2RY6, P2RY8, P3H1, P3H2, P3H3, P3H4, P3R3URF, P3R3URF-PIK3R3, P4HA1, P4HA2, P4HA3, P4HB, P4HTM, PA2G4, PAAF1, PAAT, PABIR1, PABIR2,
PABIR3, PABPC1, PABPC1L, PABPC4, PABPC4L, PABPC5, PABPN1, PABPN1L, PACC1, PACRG, PACRGL, PACS1, PACS2, PACSIN1, PACSIN2, PACSIN3, PADI3, PADI4, PADI6, PAEP, PAF1, PAFAH1B1, PAFAH1B2, PAFAH1B3, PAFAH2,
PAG1, PAGE2, PAGE3, PAGE4, PAGE5, PAGR1, PAH, PAICS, PAIP1, PAIP2, PAIP2B, PAK1, PAK1IP1, PAK2, PAK3, PAK4, PAK5, PAK6, PALB2, PALD1, PALLD, PALM, PALM2AKAP2, PALM3, PALMD,
PALS1, PALS2, PAM, PAM16, PAMR1, PAN2, PAN3, PANK1, PANK2, PANK3, PANK4, PANX1, PANX3, PAOX, PAPLN, PAPOLA, PAPOLB, PAPOLG, PAPPA, PAPSS1, PAPSS2, PAQR3, PAQR4, PAQR5, PAQR6,
PAQR7, PAQR8, PAQR9, PARD3, PARD3B, PARD6A, PARD6B, PARG, PARK7, PARL, PARM1, PARN, PARP1, PARP10, PARP11, PARP12, PARP14, PARP15, PARP16, PARP2, PARP3, PARP4, PARP6, PARP8, PARP9,
PARPBP, PARS2, PARVA, PARVB, PARVG, PASK, PATJ, PATL1, PATL2, PATZ1, PAWR, PAX1, PAX2, PAX3, PAX5, PAX6, PAX9, PAXBP1, PAXIP1, PAXX, PBK, PBLD, PBRM1, PBX1, PBX2,
PBX3, PBX4, PBXIP1, PC, PCARE, PCBD1, PCBD2, PCBP1, PCBP2, PCBP3, PCBP4, PCCA, PCCB, PCDH1, PCDH10, PCDH12, PCDH15, PCDH17, PCDH19, PCDH7, PCDH8, PCDH9, PCDHA10, PCDHA11, PCDHA12,
PCDHA2, PCDHA4, PCDHA5, PCDHA7, PCDHA9, PCDHAC1, PCDHAC2, PCDHB10, PCDHB11, PCDHB12, PCDHB13, PCDHB15, PCDHB2, PCDHB3, PCDHB4, PCDHB6, PCDHB7, PCDHB8, PCDHB9, PCDHGA1, PCDHGA10, PCDHGA11, PCDHGA12, PCDHGA2, PCDHGA5,
PCDHGA6, PCDHGA7, PCDHGA8, PCDHGB1, PCDHGB2, PCDHGB3, PCDHGB4, PCDHGB5, PCDHGB6, PCDHGB7, PCDHGC3, PCDHGC4, PCDHGC5, PCED1A, PCED1B, PCF11, PCGF1, PCGF2, PCGF3, PCGF5, PCGF6, PCID2, PCIF1, PCK1, PCK2,
PCLAF, PCLO, PCM1, PCMT1, PCMTD1, PCMTD2, PCNA, PCNP, PCNT, PCNX1, PCNX2, PCNX3, PCNX4, PCOLCE, PCOLCE2, PCP4, PCSK1, PCSK1N, PCSK2, PCSK4, PCSK6, PCSK7, PCSK9, PCTP, PCYOX1,
PCYOX1L, PCYT1A, PCYT1B, PCYT2, PDAP1, PDCD1, PDCD10, PDCD11, PDCD1LG2, PDCD2, PDCD2L, PDCD4, PDCD5, PDCD6, PDCD6IP, PDCD7, PDCL, PDCL2, PDCL3, PDE10A, PDE11A, PDE12, PDE1B, PDE1C, PDE2A,
PDE3A, PDE4A, PDE4B, PDE4C, PDE4D, PDE4DIP, PDE5A, PDE6A, PDE6B, PDE6D, PDE6G, PDE7A, PDE7B, PDE8A, PDE8B, PDE9A, PDF, PDGFA, PDGFB, PDGFC, PDGFD, PDGFRA, PDGFRB, PDGFRL, PDHA1,
PDHA2, PDHB, PDHX, PDIA2, PDIA3, PDIA4, PDIA5, PDIA6, PDIK1L, PDK1, PDK2, PDK3, PDK4, PDLIM1, PDLIM2, PDLIM3, PDLIM4, PDLIM5, PDLIM7, PDP1, PDP2, PDPK1, PDPN, PDPR, PDRG1,
PDS5A, PDS5B, PDSS1, PDSS2, PDXDC1, PDXK, PDXP, PDYN, PDZD11, PDZD2, PDZD4, PDZD7, PDZD8, PDZD9, PDZK1, PDZK1IP1, PDZRN3, PDZRN4, PEA15, PEAK1, PEAK3, PEAR1, PEBP1, PEBP4, PECAM1,
PECR, PEDS1, PEDS1-UBE2V1, PEF1, PEG10, PEG3, PELI1, PELI2, PELI3, PELO, PELP1, PEMT, PENK, PEPD, PER1, PER2, PER3, PERM1, PERP, PES1, PET100, PET117, PEX1, PEX10, PEX11A,
PEX11B, PEX11G, PEX12, PEX13, PEX14, PEX16, PEX19, PEX2, PEX26, PEX3, PEX39, PEX5, PEX5L, PEX6, PEX7, PFAS, PFDN1, PFDN2, PFDN4, PFDN5, PFDN6, PFKFB1, PFKFB2, PFKFB3, PFKFB4,
PFKL, PFKM, PFKP, PFN1, PFN2, PFN4, PGA3, PGA5, PGAM1, PGAM2, PGAM4, PGAM5, PGAP1, PGAP2, PGAP3, PGAP4, PGAP6, PGBD1, PGBD2, PGBD3, PGBD4, PGBD5, PGC, PGCKA1, PGD

Transcription factor: PGR (progesterone receptor)
